Ppd6 neuroblast
Drosophila melanogaster, Alliance of Genome Resources curated wild-type expression

Neuroblast 6 of the dorsal posterior protocerebrum.

Identifier: FBbt:00005932
Parent terms: is a dorsal posterior protocerebral neuroblast

Genes expressed here (1):
- tll (tailless): (embryonic stage 11, in situ reporter) PMID:12835380
